# tuberous sclerosis 2

Organism: Rattus norvegicus
Source: Alliance of Genome Resources disease annotations
Evidence codes: IEA electronic annotation

A tuberous sclerosis that is characterized by hamartomas in multiple organ systems and has material basis in autosomal dominant inheritance of heterozygous mutation in the TSC2 gene, which encodes tuberin, on chromosome 16p13.

Associated genes (2):
- Tsc2 (TSC complex subunit 2): implicated via orthology, IEA based on TSC2 (Hsa), gig (Dme), tsc2 (Dre)
- Ifng (interferon gamma): implicated via orthology, IEA based on IFNG (Hsa)

Identifier: DOID:0080325
Synonyms: TSC2
Parent terms: is a tuberous sclerosis
